Organism: Homo sapiens
Source: DisGeNET, all sources
Class: Disease or Syndrome

Score 0.3 or more (2):
- EDN1 (endothelin 1)
- LEP (leptin)

Score 0.1 to 0.3 (77):
STAT4, IL10, TAP2, FAS, C1QA, C1R, C4A, CAT, CDSN, CCR1, CYP21A2, ELANE, SLC37A4, GFI1, HLA-A, HLA-B, HLA-DPA1, HLA-DPB1, HLA-DQA2, HLA-J, IRF8, IFNGR1, IL7R, IL12A, IL12RB1,
IRAK1, LTF, LYZ, MEFV, NFKB1, NOTCH4, PDE4D, PPP5C, PSMB9, PTPRC, RELA, RREB1, SPP1, SRP54, TAP1, TLR4, TNFAIP3, TNXB, KLRC4, CRLF1, MAPKAPK2, TCIRG1, IKZF1, EHMT2, TRIM31,
CRB1, IL19, SCHIP1, IL20, ERAP1, LZTFL1, PGPEP1, IFT80, NOD2, DCLRE1C, QTMAN, GSDMD, POLR1HASP, SLC46A1, IL23R, PSORS1C1, PSORS1C2, NSMCE2, UBAC2, GIMAP6, LINC01100, SPMIP7, IQCJ-SCHIP1, ARL17B, MUC22,
IL12A-AS1, LINC02009

Score below 0.1, mostly text-mined (25):
CRP TNF CSF3 IL2 VEGFA ENO1 FCGR2A GEM GYPA HGF IL2RA ISG20 ITGAM KIR3DL1 LGALS1 MTHFR NGF PLAAT4 TPMT SOCS1 SOCS3 RNPC3 IL21 IFIH1 MIR223

Disease: Oral Ulcer
UMLS: C0149745
